Organism: Mus musculus
Source: miEAA, miRWalk GO mature

microRNAs (8):
mmu-miR-199a-5p, mmu-miR-34a-5p, mmu-miR-195a-5p, mmu-miR-449a-5p, mmu-miR-136-5p, mmu-miR-93-5p, mmu-miR-9-5p, mmu-miR-7b-5p

microRNA set: GO0000731 dna synthesis involved in dna repair
